Gangliosidosis GM1
Homo sapiens, DisGeNET, all sources

UMLS: C0085131
Class: Disease or Syndrome

Score 0.3 or more (1):
GLB1

Score 0.1 to 0.3 (1):
TMPPE

Score below 0.1, mostly text-mined (12):
NEU1, CTSA, ABCB7, APP, ARSA, CHIT1, SGCG, SMPD1, HSP90B2P, PEX16, DDHD2, CYP2U1
